Organism: Danio rerio
Source: Gene Ontology annotations
Aspect: molecular function
Evidence codes: IEA electronic annotation

Genes annotated directly (1):
- qrsl1 (glutaminyl-tRNA amidotransferase subunit QRSL1): enables, IEA

Further genes annotated to more specific terms (6):
asns, cad, cps1, gatc, gmps, pfas

GO term: carbon-nitrogen ligase activity, with glutamine as amido-N-donor
Catalysis of the transfer of the amide nitrogen of glutamine to a substrate. Usually composed of two subunits or domains, one that first hydrolyzes glutamine, and then transfers the resulting ammonia to the second subunit (or domain), where it acts as a source of nitrogen.
Identifier: GO:0016884
Parent terms: is a ligase activity, forming carbon-nitrogen bonds
Child terms with annotated genes: GMP synthase (glutamine-hydrolyzing) activity (1); asparagine synthase (glutamine-hydrolyzing) activity (1); carbamoyl-phosphate synthase (glutamine-hydrolyzing) activity (2); phosphoribosylformylglycinamidine synthase activity (1); glutaminyl-tRNA synthase (glutamine-hydrolyzing) activity (2)
